RELCH (Homo sapiens): relations recorded in MSigDB transcription factor motif sets

RELCH has its expression controlled by AR; ATP12A; DBP; ELK1; FOXO4; GFI1; HNF4A; HOXA4; IRF1; IRF2; JUN; LEF1; LMO2; MECOM; MYOD1; NR3C1; PAX4; PAX8; PGR; POU1F1; POU2F1; SMAD3; SOX9; TCF3; TFAP4.
RELCH has its expression controlled by ZNF384.